Phenotype: abnormal spermatogenesis
Species: Rattus norvegicus
Database: Rat Genome Database, Mammalian Phenotype annotations
Description: incomplete maturation or aberrant formation of the male gametes
Identifier: MP:0001156
Synonyms: abnormal sperm development
Parent terms: is a abnormal gametogenesis
Child terms with annotated genes: arrest of spermatogenesis (2); abnormal spermiogenesis (2); azoospermia (1); teratozoospermia (1)

Genes whose perturbation gives this phenotype (2):
- Brca2 (BRCA2, DNA repair associated): PMID:16964288
- Dnd1 (DND microRNA-mediated repression inhibitor 1): PMID:22655094

Further genes annotated to more specific terms (3):
- Sbf1 (SET binding factor 1)
- Spata22 (spermatogenesis associated 22)
- Tmem67 (transmembrane protein 67)
